GO term: cyclin-dependent protein serine/threonine kinase activity
Species: Caenorhabditis elegans
Database: Gene Ontology annotations
Description: Cyclin-dependent catalysis of the reactions: ATP + protein serine = ADP + protein serine phosphate, and ATP + protein threonine = ADP + protein threonine phosphate.
Identifier: GO:0004693
Synonyms: CDK activity; CDK, catalytic subunit activity; cyclin-dependent protein kinase, intrinsic catalyst activity
Parent terms: is a protein serine/threonine kinase activity; is a cyclin-dependent protein kinase activity
Aspect: molecular function
Evidence codes: IBA biological aspect of ancestor; IDA direct assay; IEA electronic annotation; IMP mutant phenotype; ISS sequence or structural similarity; NAS non-traceable author statement

Genes annotated directly (4):
- cdk-14 (Protein kinase domain-containing protein): enables, IBA
- cdk-1 (Cyclin-dependent kinase 1): enables, IDA PMID:19829076; IDA (has input wrm-1) PMID:23431196; IMP (has input spat-1) PMID:25753036; IEA; 3 more
- cdk-5 (Cyclin-dependent-like kinase 5): enables, IBA
- dyf-18 (Protein kinase domain-containing protein): enables, IBA

Genes annotated directly: enables, IEA; IBA (6):
pct-1 cdk-8 cdk-4 cdk-7 cdk-2 cdk-9

Genes annotated directly: enables, IEA (4):
cdk-11.1 cdk-11.2 cdk-12 cdkl-1

Complexes and other annotated entities (3):
- Cyclin K-CDK12 complex: enables, NAS PMID:23903194
- Cyclin-dependent protein kinase 5 holoenzyme complex: enables, NAS PMID:20510931
- CyclinY-CDK17 complex: enables, NAS PMID:20510931
